Organism: Homo sapiens
Source: Harmonizome dataset DisGeNET Gene-Disease Associations
Set type: disease
Association: gene-disease associations curated from genetic association studies
Measurement: genetic association by data aggregation from genome-wide association and other genetic association studies

Genes (134):
GH1, MT-CYB, SLC6A4, NOL3, EFNA4, CCL24, FES, HTR2A, CRH, ANPEP, ESR1, GOLPH3, KLK4, IGFALS, TTN, MEFV, OPRD1, ADRB2, DOCK11, TRPV2, SCG2, POMC, MTHFR, COMT, LAMC2,
NGF, CASP1, VDR, CXCL8, MOS, IL6, PTH, TPO, EDN1, TCP1, CCR5, MAPK8, TRPV3, NR3C1, ZNF77, OPRM1, GRIN2B, PRKAB1, GCH1, NPY, TNF, HSD11B1, MTOR, TRPV1, LNPEP,
ABCB6, CSF2, NRXN3, TAC4, MAOA, HTR3A, IL1B, ADRM1, ACE, EPHA4, SCLY, MYT1L, LEP, ASIC3, GSR, NOS1, MFN2, HFE, F2, PCSK1N, TACR1, ALB, CNTN3, TRPM2, FAS,
TSC22D3, ADIPOQ, CCL4, TAL1, IL4, PPARGC1A, APOE, TSHR, PTGS2, CES2, PCLAF, PRKAA1, CRYGD, PSIP1, NPS, CAT, PRKAA2, EMB, FMR1, CHRM3, DRD3, TSPO, TP53INP2, ACR, IL10,
IGF1, CRP, GPX1, IL37, TAC1, HLA-B, IGF1R, ENPP2, NOS2, ENO1, SOD1, SLC6A3, NLRP3, KRT7, L1CAM, SNAP25, PCYT1A, CSF1R, HP, HLA-A, BDNF, CCL11, APOC1, OPRL1, IL1A,
TF, VEGFA, MAOB, PNOC, CPQ, SCN9A, CCL2, HTR3B, NOS3

Set: Fibromyalgia
A chronic disorder of unknown etiology characterized by pain, stiffness, and tenderness in the muscles of neck, shoulders, back, hips, arms, and legs. Other signs and symptoms include headaches, fatigue, sleep disturbances, and painful menstruation. (Experimental Factor Ontology, EFO_0005687)
Link: https://www.disgenet.org/browser/0/1/0/C0016053
